PTK2 human kinase ARCHS4 coexpression
Homo sapiens, Enrichr library ARCHS4 Kinases Coexp

Set type: genes whose expression correlates most with the named gene across public RNA-seq samples
Resource: http://amp.pharm.mssm.edu/archs4

Genes (299):
ABCC9, ABI2, AC002429.5, AC011155.1, AC080125.1, ACACA, ADGRA3, ADGRL2, AFDN, AGAP1, AKT3, ALDH7A1, ANK2, ANLN, AP2B1, APBB2, APP, ARFGEF3, ARHGAP21, ARHGAP29, ARHGAP32, ARHGAP35, ARHGAP5, ARHGEF12, ARHGEF28,
ARPP19, ARSJ, ASAP2, ASH1L, ASPH, ATP9A, BACE1, BBS9, BMPR1A, BMPR2, BPTF, BTBD8, BTBD9, C4orf17, CAMKV, CAMSAP2, CANX, CBX5, CC2D2A, CCP110, CDC42BPA, CDC42BPB, CDH2, CDKL5, CDON,
CHD7, CHMP1B2P, CIR1P1, CKAP5, CLASP2, CLTC, CNKSR3, CNN3, CNTN1, CPE, CPSF1P1, CSNK1A1, CTNNA1, CTNNB1, CTNND1, CTTNBP2, CYP46A1, DAB2IP, DAG1, DCTN5, DDR1, DFFA, DLG1, DLG5, DOCK1,
DOCK3, DOCK7, DOCK9, DST, DTNA, DYNC1H1, DYNC1LI2, DZIP3, ECT2, EHBP1, EIF4G3, ELOVL6, EML1, ENAH, EPB41L4B, EPB41L5, EPN2, EXOC6B, FAM168A, FAM221A, FARP1, FAT1, FAT3, FER, FGD6,
FGFR2, FLNB, FMNL2, FRRS1L, FTO, FZD6, GAB1, GJC1, GLG1, GOLGA4, GPRC5B, GRAMD1C, GRIA1, GRIA3, GRIN2A, GTF2I, GTF2IP4, HACD3, HLTF, HSD17B12, HSPA4L, IGF1R, IGF2BP3, IPO5, IPO9,
ITGAV, ITGB1, ITSN1, KAT7, KAZN, KCNT2, KCTD3, KIAA1586, KIAA1671, KIF1B, KPNA5, KTN1, LANCL1, LCLAT1, LGR4, LIFR, LIMCH1, LIPG, LMTK2, LONRF2, LPP, LRP6, LRRC49, MAGI1, MET,
MGA, MIB1, MKLN1, MOBP, MORF4L2, MPDZ, MRTFB, MYEF2, MYH10, NAALADL2, NALCN, NAV2, NCKAP1, NDUFS1, NEBL, NEO1, NF1, NFASC, NHS, NPEPPS, NSRP1, NTRK3, OGA, ORC4, ORC6,
OTUD7B, PALS1, PAM, PARD3, PAX6, PCLO, PEX26, PGAP1, PHLDB1, PHLDB2, PIK3C2A, PKP4, PLEKHA5, PLEKHH1, PLOD2, PPFIBP1, PPP1R9A, PRKCI, PSD3, PTGFRN, PTPN11, PTPN13, PTPN14, PTPRD, PTPRG,
PTPRK, PTPRS, PUM1, QSER1, RABGAP1, RAI14, RAPGEF5, RASAL2, RBBP5, RCN1, RCN2, RGPD6, ROCK2, RP11-153I24.5, RP11-236P24.1, RP11-268I9.1, RP11-365D9.1, RP11-424M22.1, RP11-60E8.4, RP11-744K17.8, RP11-792A8.3, RP3-399J4.4, RP4-718P11.1, RPS20P33, RTN4,
SALL2, SAMD12, SASH1, SBF2, SCARB2, SEC23A, SECISBP2L, SENP7, SEPTIN10, SEPTIN11, SEPTIN2, SEPTIN8, SGCE, SLC35E3, SLC35F5, SMAD2, SMARCA1, SMIM17, SORT1, SPATS2L, SPIRE1, SPTBN1, STXBP4, SYNJ2, TANC2,
TAOK1, TBC1D8B, TEAD1, TEAD2, TENM3, TJP1, TMEM232, TMEM245, TMEM67, TP53BP1, TRIM2, TRMT9B, TTLL7, TUSC3, TYRO3, UBR5, UNC13A, USP22, USP40, USP49, USP54, VEZT, VN1R85P, WASF3, WASL,
WDFY3, WWC1, WWTR1, YAP1, YES1, YWHAE, YWHAQP6, YWHAZ, ZBTB20, ZFP28, ZFYVE9, ZMYND11, ZNF225, ZNF254, ZNF283, ZNF286B, ZNF445, ZNF483, ZNF506, ZNF532, ZNF554, ZNF605, ZNF891, ZNF91
